# intracranial aneurysm

Organism: Danio rerio
Source: Alliance of Genome Resources disease annotations
Evidence codes: IEA electronic annotation; TAS traceable author statement

Abnormal outpouching in the wall of intracranial blood vessels. Most common are the saccular (berry) aneurysms located at branch points in CIRCLE OF WILLIS at the base of the brain. Vessel rupture results in SUBARACHNOID HEMORRHAGE or INTRACRANIAL HEMORRHAGES. Giant aneurysms (>2.5 cm in diameter) may compress adjacent structures, including the OCULOMOTOR NERVE. (From Adams et al., Principles of Neurology, 6th ed, p841)

Associated genes (41):
- ctsbb (cathepsin Bb): marker via orthology, IEA based on CTSB (Hsa), Ctsb (Rno)
- vwf (von Willebrand factor): marker via orthology, IEA based on VWF (Hsa)
- ctsba (cathepsin Ba): marker via orthology, IEA based on CTSB (Hsa), Ctsb (Rno)
- kmt2d (lysine methyltransferase 2D): implicated via orthology, IEA based on KMT2D (Hsa)
- vcanb (versican b): implicated via orthology, IEA based on VCAN (Hsa)
- aoc2 (amine oxidase copper containing 2): marker via orthology, IEA based on Aoc3 (Rno)
- zgc:194981 (zgc:194981): marker via orthology, IEA based on Cst3 (Rno)
- bcl2a (BCL2 apoptosis regulator a): implicated via orthology, IEA based on BCL2 (Hsa)
- vegfab (vascular endothelial growth factor Ab): marker via orthology, IEA based on VEGFA (Hsa)
- il6 (interleukin 6 (interferon, beta 2)): implicated via orthology, IEA based on IL6 (Hsa)
- pkd1a (polycystic kidney disease 1a): implicated via orthology, IEA based on PKD1 (Hsa)
- ccl38.1 (chemokine (C-C motif) ligand 38, duplicate 1): marker via orthology, IEA based on Ccl2 (Rno)
- ccl38.6 (chemokine (C-C motif) ligand 38, duplicate 6): marker via orthology, IEA based on Ccl2 (Rno)
- ctssl (cathepsin S, like): marker via orthology, IEA based on CTSS (Hsa)
- timp2a (TIMP metallopeptidase inhibitor 2a): marker via orthology, IEA based on Timp2 (Rno)
- pkd1b (polycystic kidney disease 1b): implicated via orthology, IEA based on PKD1 (Hsa)
- ctss2.1 (cathepsin S, ortholog2, tandem duplicate 1): marker via orthology, IEA based on CTSS (Hsa), Ctss (Rno)
- vegfaa (vascular endothelial growth factor Aa): marker via orthology, IEA based on VEGFA (Hsa)
- klf5b (KLF transcription factor 5b): marker via orthology, IEA based on KLF5 (Hsa)
- mmp14b (matrix metallopeptidase 14b (membrane-inserted)): marker via orthology, IEA based on MMP14 (Hsa)
- ctss2.2 (cathepsin S, ortholog 2, tandem duplicate 2): marker via orthology, IEA based on CTSS (Hsa), Ctss (Rno)
- timp2b (TIMP metallopeptidase inhibitor 2b): marker via orthology, IEA based on Timp2 (Rno)
- edn1 (endothelin 1): marker via orthology, IEA based on EDN1 (Hsa)
- klf5a (KLF transcription factor 5a): marker via orthology, IEA based on KLF5 (Hsa)
- mmp14a (matrix metallopeptidase 14a (membrane-inserted)): marker via orthology, IEA based on MMP14 (Hsa)
- col22a1 (collagen, type XXII, alpha 1): implicated via orthology, IEA based on COL22A1 (Hsa)
- ctsk (cathepsin K): marker via orthology, IEA based on CTSK (Hsa), Ctsk (Rno)
- ccl35.2 (chemokine (C-C motif) ligand 35, duplicate 2): marker via orthology, IEA based on Ccl2 (Rno)
- mmp9 (matrix metallopeptidase 9): implicated via orthology, IEA based on Mmp9 (Rno); IEA based on MMP9 (Hsa) | marker via orthology, IEA based on MMP9 (Hsa), Mmp9 (Rno)
- sox17 (SRY-box transcription factor 17): implicated via orthology, IEA based on SOX17 (Hsa) | marker via orthology, IEA based on SOX17 (Hsa)
- bcl2b (BCL2 apoptosis regulator b): implicated via orthology, IEA based on BCL2 (Hsa)
- col1a2 (collagen, type I, alpha 2): implicated via orthology, IEA based on COL1A2 (Hsa)
- eng (endoglin): implicated via orthology, IEA based on ENG (Hsa)
- ctss1 (cathepsin S, ortholog 1): marker via orthology, IEA based on CTSS (Hsa)
- mmp30 (matrix metallopeptidase 30): implicated via orthology, IEA based on MMP12 (Hsa)
- pkd2 (polycystic kidney disease 2): implicated via orthology, IEA based on PKD2 (Hsa)
- arhgef17 (Rho guanine nucleotide exchange factor (GEF) 17): implicated, TAS PMID:29997225
- tnfa (tumor necrosis factor a (TNF superfamily, member 2)): implicated via orthology, IEA based on Tnf (Rno)
- vcana (versican a): implicated via orthology, IEA based on VCAN (Hsa)
- mmp2 (matrix metallopeptidase 2): implicated via orthology, IEA based on MMP2 (Hsa) | marker via orthology, IEA based on MMP2 (Hsa), Mmp2 (Rno)
- cst3 (cystatin C (amyloid angiopathy and cerebral hemorrhage)): marker via orthology, IEA based on CST3 (Hsa)

Identifier: DOID:10941
Synonyms: Anterior Cerebral Artery Aneurysm; Anterior Communicating Artery Aneurysm; Basilar Artery Aneurysm; basilar artery aneurysms; Berry Aneurysm; Berry Aneurysms
Parent terms: is a intracranial arterial disease; is a cerebral arterial disease; is a Aneurysm
